Dantrolene
Homo sapiens, Enrichr library MAGMA Drugs and Diseases

Set type: genes mapped to variants associated with a trait
Resource: https://github.com/nybell/drugsets/tree/main/DATA/GENESETS

Genes (9):
CYP1A2, CYP2C19, CYP2C9, CYP2D6, CYP3A4, MAPT, RYR1, RYR2, RYR3
